Gene list: pkg
Species: Homo sapiens
Database: Harmonizome dataset Phosphosite Textmining Biological Term Annotations
Set type: biological term
Association: protein-biological term associations by occurrence of biological term in abstracts of publications describing phosphosite on protein
Measurement: association by text-mining

Genes (59):
CREB1, PPP1R14C, PKD2, GJA1, GRM7, TRPC3, SLC6A4, KCNMA1, MAPK1, TTN, EGFR, GRIA2, VASP, RYR2, SMAD3, AQP4, MAPK3, PLCB3, FHOD1, CACNB2, GUCY1A1, CFTR, SMTNL1, LASP1, GSK3B,
NTRK1, STAR, PPP1R17, RHOA, KCNK2, TRPC6, MAPK9, CEBPB, TBXA2R, PDE5A, GRK2, PAK1, ITPR1, SFN, GABRB1, SRC, AKT1, MAPK8, PRKCZ, PRKG1, SF1, BAD, PRKCD, PPP1R14B, RGS4,
NTRK2, PGAP3, SLC6A3, PRKACA, GABRG2, PPP1R14A, PPP1R12A, CTNNB1, ELK1
